# 49 XXXXY syndrome

Organism: Homo sapiens
Source: Enrichr library Rare Diseases AutoRIF ARCHS4 Predictions
Set type: genes associated with a disease
Resource: https://amp.pharm.mssm.edu/geneshot/

Genes (200):
ABCA8, ACRBP, ACSM2A, ACSM2B, ACSM5, ADH1C, ADH4, ADH6, AGT, AGXT, AKAP19, AKR1C4, ALAD, ALDH1L1, ALDH4A1, ALOX12, AMBP, ANG, ANGPTL3, APCS, APOH, ASPA, BAAT, BEND2, BHMT2,
C4A, C5, CA2, CABP5, CARNS1, CAVIN2, CEACAM7, CETP, CFAP161, CFI, CLEC1B, CLMN, CMTM5, CNDP1, COL9A3, CPB2, CTD-2182N23.1, CTDSPL, CXCR2P1, CYP2C9, DBNDD2, DDX11L1, DDX11L10, DDX11L2, DDX11L9,
DMGDH, DNM3, E2F6P4, EHHADH, ELOVL7, ENTPD5, ERMN, F11, F2, FA2H, FAXDC2, FGA, FGB, FGG, FGL1, FMO5, FOXE1, FRMD3, FTCD, GABARAPL2, GATM, GFI1B, GHR, GJB1, GP1BA,
GP6, GP9, GRB14, GSTA6P, GSTM3, GUCY1B1, GYS2, HAO1, HAPLN2, HGD, HNF4A, HNMT, HP, HPR, HSD17B3, IGHV2-5, ITFG1, ITIH1, ITIH3, ITIH4, KCNJ16, KIF28P, KNG1, LIMS1, LIMS3,
LIPC, LY6G6F, MAG, MAOB, MAP3K7CL, MARCHF2, MAT1A, MED12L, METTL21EP, MFAP3L, MIA2, MINDY1, MIR1199, MMD, MOBP, MOG, MPIG6B, MST1, MTURN, MYRF, NAT8B, NCBP2L, NDRG2, NT5C3A, OGDHL,
OPALIN, P2RY12, PAH, PCSK6, PDE6H, PEBP1, PF4, PF4V1, PGRMC1, PHKB, PKHD1L1, PLA2G12A, PLEKHH1, PLG, PLP1, PPARA, PPBP, PPBPP2, PPP1R14A, PROS1, PTCRA, QDPR, RAB4A, RAP1GAP, RAPGEF5,
RGN, RGS18, RGS6, RP11-1180F24.1, RP11-578F21.9, RUFY1, SCGB1C1, SCGB1C2, SCP2, SEC14L5, SELP, SEPTIN4, SERPINA5, SEZ6, SH3BGRL2, SLC13A5, SLC22A1, SLC26A4, SLC38A3, SLC40A1, SLC4A4, SLC5A5, SLCO1A2, SLCO1B1, SLFN14,
SMIM1, SMIM5, SPTB, SPX, STON2, TF, TFR2, THRB, TLCD4, TMEM144, TMEM235, TMEM40, TMT1A, TREML1, TRIM10, TRIM40, TSHR, TTLL7, TUBA8, TUBB1, UGT2B4, UGT2B7, XK, ZBTB20, ZNF365
